Organism: Mus musculus
Source: miRecords validated targets

Validated targets (1):
- Runx2 (runt related transcription factor 2): PMID 21628588

microRNA: mmu-miR-30c
